microRNA set: GGAUGGC
Species: Sus scrofa
Database: miEAA, miRBase Seed family mature

microRNAs (1):
ssc-miR-432-3p
